O-palmitoyltransferase activity (GO:0016416)
Homo sapiens, miEAA, GO Annotations indirect mature

microRNAs (46):
- hsa-miR-122-5p
- hsa-miR-1264
- hsa-miR-1285-5p
- hsa-miR-1289
- hsa-miR-129-5p
- hsa-miR-1304-3p
- hsa-miR-143-3p
- hsa-miR-143-5p
- hsa-miR-2276-3p
- hsa-miR-3135b
- hsa-miR-3184-3p
- hsa-miR-3198
- hsa-miR-335-5p
- hsa-miR-3652
- hsa-miR-3671
- hsa-miR-3680-5p
- hsa-miR-3692-3p
- hsa-miR-384
- hsa-miR-4294
- hsa-miR-4309
- hsa-miR-4423-5p
- hsa-miR-4430
- hsa-miR-4436b-5p
- hsa-miR-4534
- hsa-miR-4708-5p
- hsa-miR-4770
- hsa-miR-504-3p
- hsa-miR-551b-5p
- hsa-miR-5571-3p
- hsa-miR-5693
- hsa-miR-5698
- hsa-miR-607
- hsa-miR-6088
- hsa-miR-628-3p
- hsa-miR-6499-3p
- hsa-miR-6501-5p
- hsa-miR-6509-3p
- hsa-miR-6514-5p
- hsa-miR-6722-5p
- hsa-miR-676-5p
- hsa-miR-6777-3p
- hsa-miR-6890-3p
- hsa-miR-744-3p
- hsa-miR-7975
- hsa-miR-8055
- hsa-miR-8082
